Factor: CtBP (C-terminal Binding Protein)
Species: Drosophila melanogaster
Database: GTRD 18.06
Method: at least one ChIP-seq meta-cluster of the factor in the promoter, -1000 to +100 bp from the transcription start site

Bound genes (2):
bic, CG17574
